Organism: Homo sapiens
Source: ChEA3 tissue library, innate immunity
Content: genes co-expressed with the factor in samples of this tissue

Co-expressed genes (300):
ZNF256, NCR3, HAX1, RPL12P33, MRPL49, RPSAP15, RPS3P6, RP5-827C21.1, SNRNP40, FCRL4, ZNF416, RPS3, SNRPEP2, WDR53, RP3-469D22.1, RP11-483K5.2, EIF3FP3, RP11-220D10.1, TRBV19, DNAJC19P9, PPIAP22, RPSAP19, MAL, KLK1, IGLC7,
RP11-570G20.1, RPL18AP8, TNFRSF17, ZNF581, RPSA2, TRAV9-2, POLR1H, RPS5, RACK1, RPSAP61, GPR15, TRBV20-1, RP11-159H3.1, MRPL39, IGKV1D-39, RP13-258O15.1, H4C3, RPS27P23, USP39, CTD-2666L21.3, AC005480.1, MED20, RPL37AP8, RPL30P4, RP11-941H19.2,
LCN10, ADSL, CH17-60O17.5, RPL10P5, RPSAP9, RP11-179H18.5, ZNF222, AIP, ZSCAN16, IGHV1OR15-1, RP11-294C11.4, TSTD1, CR2, IGHV1-58, RPS4XP22, TRBC2, KBTBD4, RPL39P38, IGKV1-5, RPS15AP40, RP11-364M6.1, RPS4X, RPS15AP38, RP11-20O24.4, AL161905.1,
IGKV2-10, RP11-229M1.2, IGHV1-45, RPSAP40, TRBV10-3, TRBV3-1, RP11-622A1.1, NOA1, TRBV30, RP11-85G20.1, RNF34, PGAP2, BOLA1, MRPL45, STOML2, MUTYH, RPS18, RP11-613F7.1, CTD-3105H18.5, TRBV5-6, IGLV7-43, HACL1, RP11-270C12.3, CDC45, GEMIN2,
RPS15AP24, IGLV5-37, IGHV3-49, RPSAP46, TRBJ2-3, RPL37P23, RPL8P2, WDR54, RP11-587D21.1, MCM5, ZNF232, EEF1A1P6, C19orf48P, DGUOK, CENPM, PMPCB, RP11-302F12.1, MRPS18A, CTD-2287O16.1, RPS12, EIF4EP2, AC009286.1, TRBV6-2, CHAC2, RP11-392P7.1,
EXOSC1, RNASEH2A, SIT1, RPL7AP71, RP11-467L13.4, EXOSC8, RP11-586D5.3, TRBV7-9, RP13-235E23.1, IGLV8-61, TMEM216, AC000089.3, RPLP0, RP11-467H10.1, RP11-6C10.1, TAF5, RP11-42D20.1, RPL7P16, TRBV29-1, AC005017.2, IGLV1-40, RP11-157L10.1, RPL26P37, COX4I2, CDKN3,
PHF5A, TEKT5, RPL18AP16, PUS3, RP11-365F18.1, SUMO2P1, AC016739.2, BDH2P1, CENPS-CORT, IGLV3-19, DPH5, RNF5, UXT, IGLC2, ELP6, AC009120.8, RPA2, RTRAF, IGLV3-25, VPREB3, RPL9P8, TRBJ2-2, RP11-546B8.1, TRAV38-2DV8, IGLV2-5,
LETMD1, ACTL6A, IGKV1OR22-1, RP11-771F20.1, IGBP1, SNRPD2, IGLC3, ELP5, RP11-382N13.1, ASF1B, RP13-824C8.2, CTD-2012J19.2, MRPL11, ABT1, SARS2, RPL31P35, CTD-2550O8.7, RPA3, CTD-2192J16.20, IGHV4-55, IGLV3-9, TNK1, RPL23A, FOXD4L6, NUP37,
PTPRCAP, FKBPL, TRAV12-3, HTR3A, FIBP, RPL18A, GPR25, ZNF502, AC024082.4, EIF1AXP1, RHNO1, CNOT9, RP3-340B19.2, IGLV4-69, ZNF547, RPS4XP7, IGLV2-18, AC079922.2, SIVA1, NCAPH2, TRBV15, RPSAP66, IGHV1-46, EEF1B2, ISY1,
RP11-254A17.1, IGLV4-3, RPS4XP1, RP11-497K15.1, RPL37P1, NPM1P22, IGHV4-4, SNRPG, RP1-199J3.5, HNRNPF, CYCSP22, GZMK, CHCHD2, SRP9P1, RP11-353H3.1, HSF5, NXT1, RPSA, RP11-490H24.5, ZNF17, EEF1DP5, PCED1B, AC002310.17, RPS15, RP11-415K20.1,
TRAJ40, DDX28, IGLJ2, JAGN1, RPL32P29, IGKV2OR22-4, RPS2P39, BIK, ZNF322P1, RP11-520H14.1, PIP5K1B, RPL23AP74, RPL17, RP11-423H2.1, RPL12P8, CXCR6, MRPL10, PEF1, RP13-926M18.1, THYN1, YEATS4, MRPS18B, TBCCD1, RPS17P2, RP11-404F10.6,
BCAS4, TMEM156, IGLV2-11, CTD-2325A15.3, RPL12P12, RPS18P13, ZNF551, RPS28P7, RPS13, RP11-359H3.1, HDAC1, RPS18P12, RP1-140J1.4, FAU, COX17P1, RPS3A, CH17-224D4.2, PMS2P1, PPIAP11, TTI2, RPL10AP3, CTB-152G17.5, RP3-455J7.3, THG1L, POLR2J4

Transcription factor: ZNF671 (zinc finger protein 671)
